GO term: [pyruvate dehydrogenase (acetyl-transferring)]-phosphatase activity
Species: Saccharomyces cerevisiae S288C
Database: Gene Ontology annotations
Description: Catalysis of the reaction: O-phospho-L-seryl-[pyruvate dehydrogenase E1 alpha subunit] + H2O = L-seryl-[pyruvate dehydrogenase E1 alpha subunit] + phosphate.
Identifier: GO:0004741
Synonyms: [pyruvate dehydrogenase (lipoamide)] phosphatase activity; [pyruvate dehydrogenase (lipoamide)] phosphatase, intrinsic catalyst activity; pyruvate dehydrogenase (lipoamide) phosphatase activity
Parent terms: is a protein serine/threonine phosphatase activity
Aspect: molecular function
Evidence codes: IBA biological aspect of ancestor; IDA direct assay; IEA electronic annotation; IMP mutant phenotype

Genes annotated directly (2):
- PTC6 (type 2C protein phosphatase PTC6): enables, IMP (has input PDA1) PMID:18180296; IMP PMID:18180296; IDA (has input PDA1) PMID:28539364; IEA
- PTC5 (type 2C protein phosphatase PTC5): enables, IMP (has input PDA1) PMID:18180296; IEA; IBA
